Organism: Mus musculus
Source: miEAA, GO Annotations indirect mature

microRNAs (8):
- mmu-miR-124-3p
- mmu-miR-143-3p
- mmu-miR-3059-5p
- mmu-miR-3073a-5p
- mmu-miR-3082-5p
- mmu-miR-3105-5p
- mmu-miR-470-5p
- mmu-miR-665-3p

microRNA set: N-acyltransferase activity (GO:0016410)
